Organism: Homo sapiens
Source: miEAA, TransmiR Transcription factors precursor

microRNAs (2):
hsa-mir-12136, hsa-mir-4485

microRNA set: ZNF395
